# interstrand cross-link repair

Organism: Mus musculus
Source: Gene Ontology annotations
Aspect: biological process
Evidence codes: IBA biological aspect of ancestor; IEA electronic annotation; IMP mutant phenotype; ISO sequence orthology; ISS sequence or structural similarity

Removal of a DNA interstrand crosslink (a covalent attachment of DNA bases on opposite strands of the DNA) and restoration of the DNA. DNA interstrand crosslinks occur when both strands of duplex DNA are covalently tethered together (e.g. by an exogenous or endogenous agent), thus preventing the strand unwinding necessary for essential DNA functions such as transcription and replication.

Genes annotated directly (23):
- Dclre1a (DNA cross-link repair 1A): involved in, IBA
- Rfwd3 (ring finger and WD repeat domain 3): involved in, IEA; ISS; ISO
- Rad51ap1 (RAD51 associated protein 1): involved in, IBA; ISO
- Vcp (valosin containing protein): involved in, ISS
- Hrob (homologous recombination factor with OB-fold): involved in, ISS; IEA; ISO
- Nucks1 (nuclear casein kinase and cyclin-dependent kinase substrate 1): involved in, IBA; IEA; ISO
- Brip1 (BRCA1 interacting protein C-terminal helicase 1): acts upstream of or within, ISO
- Dclre1b (DNA cross-link repair 1B): involved in, IBA; IEA; ISO
- Rad51 (RAD51 recombinase): involved in, ISS; IEA; ISO
- Fancm (Fanconi anemia, complementation group M): involved in, IBA; IEA; ISO
- Fancd2 (Fanconi anemia, complementation group D2): involved in, IBA
- Ercc1 (excision repair cross-complementing rodent repair deficiency, complementation group 1): acts upstream of or within, IMP (occurs in fibroblast) PMID:23637614
- Ercc6l2 (excision repair cross-complementing rodent repair deficiency, complementation group 6 like 2): involved in, IBA; ISO
- Poln (DNA polymerase N): involved in, ISO
- Fan1 (FANCD2/FANCI-associated nuclease 1): involved in, IEA; ISS; IBA; ISO
- Firrm (FIGNL1 interacting regulator of recombination and mitosis): involved in, ISS; IEA; ISO
- Faap20 (Fanconi anemia core complex associated protein 20): involved in, ISS; ISO
- Neil3 (nei like 3 (E. coli)): involved in, ISS
- Hmces (5-hydroxymethylcytosine (hmC) binding, ES cell specific): involved in, ISS; IBA; IEA; ISO
- Rad51d (RAD51 paralog D): acts upstream of or within, IMP PMID:15781618
- Dclre1c (DNA cross-link repair 1C): involved in, IBA
- Cenpx (centromere protein X): involved in, ISO
- Exo5 (exonuclease 5): involved in, ISS; IBA; IEA; ISO

Genes annotated directly: involved in, IEA (9):
- Cenps (centromere protein S)
- Faap100 (Fanconi anemia core complex associated protein 100)
- Fanca (Fanconi anemia, complementation group A)
- Fancb (Fanconi anemia, complementation group B)
- Fancc (Fanconi anemia, complementation group C)
- Fance (Fanconi anemia, complementation group E)
- Fancf (Fanconi anemia, complementation group F)
- Fancg (Fanconi anemia, complementation group G)
- Fancl (Fanconi anemia, complementation group L)

Genes annotated directly: involved in, IEA; ISO (4):
Faap24, Fignl1, Sprtn, Xrcc3

Further genes annotated to more specific terms (4):
- Mcm9 (minichromosome maintenance 9 homologous recombination repair factor)
- Mcm8 (minichromosome maintenance 8 homologous recombination repair factor)
- Ercc4 (excision repair cross-complementing rodent repair deficiency, complementation group 4)
- Xpa (xeroderma pigmentosum, complementation group A)

Identifier: GO:0036297
Synonyms: ICL repair
Parent terms: is a DNA repair
Child terms with annotated genes: recombinational interstrand cross-link repair (2); nucleotide-excision repair involved in interstrand cross-link repair (2)
